response to estradiol
Homo sapiens, Harmonizome dataset GO Biological Process Annotations 2025

Any process that results in a change in state or activity of a cell or an organism (in terms of movement, secretion, enzyme production, gene expression, etc.) as a result of stimulus by estradiol, a C18 steroid hormone hydroxylated at C3 and C17 that acts as a potent estrogen. (Gene Ontology, GO_0032355)

Link: http://amigo.geneontology.org/amigo/term/GO:0032355
Set type: biological process
Association: gene-biological process associations from curated gene annotations
Measurement: association by literature curation

Genes (34):
CCDC62, CRHBP, CSN1S1, CTNNB1, CYP19A1, EGFR, ESR1, ESR2, FOXA1, GH1, GHR, GPER1, H2AZ1, KAT5, LCOR, MIMS2, MYOD1, MYOG, NCOA3, NRIP1, POU4F1, POU4F2, RAMP3, RUVBL2, SFRP1,
SOCS2, SSTR1, SSTR2, STAT3, STAT5B, STRN3, TGFB1, WNT8B, ZNF703
